Organism: Homo sapiens
Source: Enrichr library ChEA 2022 (part 1 of 2)
Set type: target genes near binding peaks of a transcription factor in ChIP experiments
Resource: https://maayanlab.cloud/chea3/

Genes (3612):
A1BG, AADAT, AAMP, AAR2, AARS1, AARS2, AARSD1, AATF, ABCA7, ABCB7, ABCB9, ABCC5, ABCD4, ABCG2, ABHD1, ABHD12, ABHD17B, ABHD5, ABL2, ABLIM2, ABLIM3, ABRAXAS1, ABRAXAS2, ABT1, ACAD9,
ACADS, ACADVL, ACAT1, ACBD3, ACBD5, ACCS, ACER3, ACIN1, ACO2, ACOX3, ACP1, ACSL3, ACTL6B, ACTN4, ACTR2, ACTR3, ACTR3B, ACTR5, ACTR8, ADAM9, ADAMTS15, ADAP1, ADAT2, ADCK1, ADCK5,
ADGRA2, ADGRD1, ADI1, ADK, ADO, ADPGK, ADPRM, ADSL, AEBP2, AFF4, AFG1L, AFMID, AFTPH, AGA, AGAP9, AGBL5, AGO3, AGPAT5, AHCYL1, AIG1, AIP, AK2, AK4, AK5, AK9,
AKAP1, AKAP3, AKAP8, AKAP8L, AKAP9, AKIP1, AKIRIN1, AKIRIN2, AKR1A1, AKR1B1, ALAD, ALCAM, ALDH18A1, ALDH1B1, ALDH1L1, ALDH3A2, ALDH5A1, ALDOA, ALG1, ALG11, ALG12, ALG13, ALG2, ALG3, ALG5,
ALG8, ALG9, ALKBH2, ALKBH3, ALKBH5, ALKBH8, ALYREF, AMD1, AMER3, AMMECR1, AMOTL1, ANAPC1, ANAPC10, ANAPC16, ANAPC2, ANAPC7, ANGEL1, ANGEL2, ANK2, ANKFY1, ANKRD11, ANKRD17, ANKRD31, ANKRD39, ANKRD40,
ANKRD46, ANKS6, ANO3, ANO5, ANO6, ANO8, ANP32E, ANTKMT, AP1AR, AP1G1, AP1M1, AP1S3, AP2A2, AP2B1, AP2M1, AP3B1, AP3D1, AP5S1, APBA3, APBB1, APBB3, APC, APEH, APEX2, APOOL,
APPL2, APRT, AQP6, ARCN1, ARF1, ARF6, ARFGEF1, ARFGEF2, ARFIP1, ARFIP2, ARFRP1, ARG2, ARGLU1, ARHGAP25, ARHGAP39, ARHGDIA, ARHGEF1, ARID1B, ARIH1, ARL1, ARL10, ARL14EP, ARL5A, ARL6IP1, ARL6IP5,
ARL8B, ARMC5, ARMH3, ARMH4, ARNT, ARPC1A, ARPC2, ARPC3, ARPC4, ARPIN-AP3S2, ARPP19, ARRDC3, ARV1, AS3MT, ASAP1, ASAP3, ASB6, ASCC3, ASH1L, ASH2L, ASNSD1, ASPM, ASPSCR1, ASTE1, ASXL2,
ATAD2, ATAD3A, ATAD3B, ATAD5, ATE1, ATF1, ATF4, ATF7IP, ATG10, ATG14, ATG16L2, ATG4A, ATG4B, ATG4D, ATG5, ATG7, ATIC, ATL3, ATMIN, ATN1, ATP13A1, ATP1B3, ATP23, ATP5F1A, ATP5F1C,
ATP5F1D, ATP5IF1, ATP5MC1, ATP5MC3, ATP5ME, ATP5MF-PTCD1, ATP5PO, ATP6AP1, ATP6V0B, ATP6V0C, ATP6V0D1, ATP6V0E1, ATP6V1B2, ATP6V1G1, ATP9B, ATPAF1, ATRAID, ATRIP, ATRN, ATRX, ATXN10, ATXN1L, ATXN2, ATXN7L2, AUH,
AUNIP, AURKAIP1, B3GALT6, B3GLCT, B4GALT7, B9D1, B9D2, BABAM1, BANP, BAP1, BAX, BAZ1B, BAZ2B, BBIP1, BBOF1, BBS1, BBS10, BBS9, BCAS2, BCAS3, BCAT2, BCCIP, BCDIN3D, BCKDHA, BCL2L11,
BCLAF1, BCS1L, BECN1, BEX3, BEX4, BFAR, BICC1, BICRA, BIRC5, BIVM, BLCAP, BLOC1S4, BLOC1S6, BMS1, BNIP1, BOLA1, BORCS5, BPGM, BRD3OS, BRD8, BRF2, BRIX1, BRK1, BRMS1, BROX,
BRPF1, BSCL2, BSDC1, BTAF1, BTBD2, BTBD7, BTD, BTF3, BTG1, BUB1B, BUD13, BUD23, C1QBP, C1QL4, C1QTNF2, C2CD5, CA5B, CAAP1, CAB39, CAB39L, CABYR, CACTIN, CACUL1, CACYBP, CALB1,
CALCOCO1, CALM1, CALR3, CAMLG, CAMSAP2, CAMTA2, CAND2, CANX, CAPNS1, CAPRIN1, CARF, CARNMT1, CARS1, CATSPERD, CATSPERE, CATSPERG, CBR4, CBX1, CBX2, CBX5, CBX6, CC2D1A, CC2D1B, CCAR1, CCAR2,
CCDC107, CCDC117, CCDC12, CCDC124, CCDC125, CCDC134, CCDC150, CCDC163, CCDC167, CCDC174, CCDC175, CCDC18, CCDC181, CCDC191, CCDC25, CCDC28B, CCDC40, CCDC43, CCDC47, CCDC57, CCDC59, CCDC66, CCDC71, CCDC77, CCDC86,
CCDC88A, CCDC90B, CCDC97, CCN1, CCNA1, CCNA2, CCND2, CCNH, CCNK, CCNT2, CCNYL1, CCP110, CCSAP, CCT2, CCT4, CCT5, CCT6A, CCT6B, CCT7, CCT8, CD2BP2, CD320, CD72, CDADC1, CDC23,
CDC25B, CDC25C, CDC6, CDC7, CDC73, CDCA4, CDCA5, CDCA7, CDH22, CDK1, CDK16, CDK2AP2, CDK5RAP1, CDK5RAP2, CDK7, CDK9, CDKAL1, CDKL3, CDKN2A, CDKN2AIP, CDNF, CDPF1, CDT1, CEBPA, CELF1,
CELSR3, CENPM, CEP120, CEP126, CEP128, CEP135, CEP295, CEP350, CEP63, CEP68, CEP78, CEP95, CEP97, CERS5, CERS6, CERT1, CETN2, CFAP144, CFAP20, CFAP410, CFAP43, CFAP61, CFAP99, CFDP1, CFL2,
CHAF1A, CHAMP1, CHCHD1, CHCHD4, CHCHD5, CHCHD6, CHCHD7, CHD2, CHD4, CHD6, CHD9, CHDH, CHIC2, CHKB, CHM, CHMP1B, CHMP2A, CHMP2B, CHMP4B, CHN1, CHP1, CHPF2, CHRAC1, CHST10, CHSY1,
CHTF8, CHTOP, CHUK, CIAO1, CIAO2B, CIAO3, CIB1, CIPC, CISD1, CISD2, CITED2, CIZ1, CKLF-CMTM1, CLASP2, CLCN5, CLCN6, CLCN7, CLEC16A, CLHC1, CLINT1, CLK1, CLK2, CLK4, CLN3, CLNS1A,
CLOCK, CLPB, CLPP, CLSPN, CLTB, CLYBL, CMC1, CMTR2, CNDP2, CNGA4, CNIH1, CNNM2, CNNM3, CNNM4, CNOT1, CNOT2, CNOT3, CNOT6, CNOT8, CNPY2, CNTD1, CNTLN, CNTRL, COA4, COA6,
COA7, COG1, COG2, COG3, COG4, COIL, COL4A1, COMMD1, COMMD10, COMMD2, COMMD3-BMI1, COMMD4, COMMD6, COMMD8, COMMD9, COMTD1, COPA, COPB1, COPB2, COPE, COPS3, COPS4, COPS5, COPS6, COPS7A,
COPS7B, COPS9, COPZ1, COQ10B, COQ5, COQ8A, COQ9, COX11, COX16, COX20, COX5A, COX6A1, COX8A, CPD, CPE, CPEB1, CPEB2, CPEB3, CPNE8, CPOX, CPSF1, CPSF2, CPSF3, CRACR2A, CRADD,
CRAMP1, CRB1, CRBN, CREB3, CREBL2, CREBRF, CREBZF, CRISPLD1, CRK, CRKL, CRLS1, CRTC1, CRYZL1, CSAD, CSDE1, CSNK1A1, CSNK1D, CSNK2A1, CSPP1, CSRNP2, CST3, CSTF1, CSTF2, CSTF2T, CSTF3,
CTDNEP1, CTDSP1, CTDSPL2, CTH, CTNNB1, CTNNBL1, CTPS1, CTR9, CTSC, CTSV, CUEDC2, CUL2, CUL3, CUL4A, CUX1, CWC15, CWC22, CWC25, CWC27, CWF19L2, CXXC1, CYB561A3, CYB561D1, CYB5D2, CYB5R4,
CYC1, CYCS, CYP2J2, CYP2R1, CYP51A1, CYREN, CZIB, DAGLA, DARS2, DAXX, DBNL, DBR1, DBT, DCAF1, DCAF10, DCAF15, DCAF8, DCAKD, DCBLD2, DCK, DCLRE1B, DCP1A, DCP1B, DCPS, DCTN3,
DCTN4, DCUN1D1, DCUN1D5, DCXR, DDA1, DDB1, DDHD2, DDI2, DDIT4, DDRGK1, DDTL, DDX1, DDX17, DDX19B, DDX23, DDX39A, DDX3X, DDX46, DDX47, DDX5, DDX51, DDX52, DDX54, DDX55, DDX6,
DEAF1, DEDD, DEF8, DEK, DELE1, DENND1A, DENND4A, DEPDC1, DEPDC7, DEPTOR, DERA, DERL3, DESI2, DET1, DFFA, DGAT1, DGCR2, DGKH, DGKZ, DGUOK, DHDDS, DHDH, DHODH, DHPS, DHRS13,
DHRS7, DHX15, DHX30, DHX35, DHX36, DHX40, DIAPH1, DICER1, DIDO1, DIP2B, DIP2C, DIRAS2, DIS3L, DIS3L2, DISP2, DLAT, DLG1, DLST, DMAC2, DMAP1, DMWD, DMXL1, DNAAF3, DNAAF5, DNAH14,
DNAJA1, DNAJA2, DNAJA3, DNAJC11, DNAJC14, DNAJC16, DNAJC18, DNAJC2, DNAJC24, DNAJC25, DNAJC27, DNAJC3, DNAJC5, DNAJC8, DNLZ, DNM1, DNM1L, DNMT1, DNPH1, DNTTIP1, DNTTIP2, DOCK1, DOCK5, DOCK7, DOHH,
DOLK, DOLPP1, DPAGT1, DPCD, DPEP2, DPF1, DPH1, DPH3, DPH7, DPM1, DPM3, DPP9, DPY19L2, DPY19L4, DRC1, DRC4, DRC8, DRC9, DRG2, DSCC1, DSN1, DSTYK, DTD1, DTD2, DTL,
DTWD1, DTWD2, DTYMK, DUS1L, DUS3L, DUSP1, DUSP11, DUSP12, DUSP18, DUT, DVL2, DYM, DYNC1LI2, DYNC2H1, DYNLT1, DYRK1B, E2F3, E2F4, E2F5, E2F6, E2F7, E4F1, EARS2, EBAG9, EBPL,
ECD, ECE2, ECH1, ECHS1, ECI1, ECI2, ECSIT, ECT2, EDF1, EEF1A1, EEF1AKMT2, EEF2, EEF2KMT, EEFSEC, EFCAB14, EFHB, EFNB1, EFTUD2, EGR1, EGR4, EHD3, EHMT1, EI24, EID2B, EIF1,
EIF1AD, EIF1AX, EIF1B, EIF2A, EIF2B1, EIF2B3, EIF2B4, EIF2D, EIF2S1, EIF2S3, EIF3A, EIF3B, EIF3CL, EIF3D, EIF3E, EIF3G, EIF3H, EIF3J, EIF3L, EIF4A2, EIF4A3, EIF4B, EIF4E, EIF4E3, EIF4G2,
EIF4G3, EIF4H, EIF5A, EIF5B, ELAVL1, ELAVL2, ELL, ELMO1, ELMOD2, ELOB, ELOC, ELP2, ELP6, EMB, EMC1, EMC2, EMC3, EMC6, EMC9, EME2, EMG1, EML1, EML6, EMSY, ENGASE,
ENO1, ENOPH1, ENOSF1, ENSA, ENTPD4, ENTR1, EP300, EPC1, EPHA3, EPHB1, EPHX4, EPN2, EPRS1, EPS15L1, ERAL1, ERC1, ERCC3, ERCC4, ERCC5, ERCC8, ERF, ERH, ERI1, ERI2, ERI3,
ERICH6, ERLEC1, ERLIN1, ERLIN2, ERMAP, ERMARD, ERMP1, ERN1, ERRFI1, ESCO1, ESD, ESF1, ESR2, ETAA1, ETFA, ETNK1, ETV3, EVL, EWSR1, EXD2, EXO1, EXOC2, EXOC5, EXOC6, EXOC6B,
EXOC7, EXOG, EXOSC1, EXOSC10, EXOSC2, EXOSC3, EXOSC4, EXOSC5, EXOSC6, EXOSC7, EXOSC9, EXT1, EYA3, EZH1, EZR, F8, F8A1, FADS1, FAF1, FAF2, FAHD2A, FAIM, FAM114A2, FAM120AOS, FAM133B,
FAM156A, FAM161B, FAM162A, FAM168A, FAM168B, FAM171A2, FAM193B, FAM204A, FAM219A, FAM234B, FAM32A, FAM3A, FAM43A, FAM43B, FAM47E, FAM53A, FAM76B, FAM86B1, FAM86B2, FAM91A1, FANCA, FANCB, FANCD2, FANCG, FANCI,
FARS2, FARSA, FARSB, FASN, FASTK, FASTKD1, FASTKD4, FAU, FBF1, FBXL12, FBXL18, FBXL2, FBXL3, FBXL5, FBXO15, FBXO21, FBXO22, FBXO28, FBXO31, FBXO34, FBXO36, FBXO38, FBXO4, FBXO42, FBXO45,
FBXO5, FBXW11, FBXW2, FBXW4, FBXW5, FBXW8, FCSK, FDPS, FDX2, FECH, FEM1A, FEM1B, FEN1, FERMT2, FGF9, FGFR3, FHIT, FHL2, FIBP, FIS1, FITM2, FIZ1, FKBP15, FKRP, FLT3,
FLVCR1, FNBP4, FNDC3A, FNDC3B, FNIP2, FNTA, FOCAD, FOXJ1, FOXK1, FOXN2, FOXO1, FOXRED2, FRA10AC1, FRAT1, FSCN1, FTSJ1, FTSJ3, FUBP1, FUS, FUZ, FYCO1, FYN, FZD6, FZR1, G3BP1,
G3BP2, GABARAPL2, GABPA, GABPB2, GADD45A, GADD45GIP1, GALT, GAN, GANAB, GAPDH, GAPVD1, GAR1, GART, GATA2, GATB, GATC, GATD1, GBF1, GCAT, GCC2, GCFC2, GCN1, GCSH, GDAP1, GDE1,
GDI2, GEMIN5, GEMIN7, GET3, GFER, GFM1, GFOD1, GGA2, GGA3, GHITM, GHR, GID4, GIGYF2, GINM1, GINS2, GIT2, GK5, GLG1, GLIPR1L1, GLO1, GLOD4, GLRA1, GLRX3, GLT8D1, GLTP,
GLYCTK, GLYR1, GMCL1, GMEB1, GMFB, GMPPB, GNAI2, GNB1, GNB1L, GNE, GNPTAB, GOLGA1, GOLGA4, GOLGB1, GOLM1, GOLPH3, GON4L, GOPC, GOSR1, GOSR2, GOT2, GPAM, GPATCH2, GPATCH3, GPATCH4,
GPATCH8, GPBP1, GPBP1L1, GPD1L, GPKOW, GPN1, GPR176, GPR27, GPR63, GPS2, GPSM2, GRAMD1C, GRB14, GRIPAP1, GRK4, GRPEL1, GRSF1, GRWD1, GSK3A, GSTO2, GSTZ1, GTF2A1, GTF2B, GTF2F1, GTF2H2C,
GTF2H5, GTF3C1, GTF3C2, GTF3C3, GTF3C6, GTPBP10, GTPBP8, GUCD1, GUK1, GULP1, GUSB, GXYLT2, GYS1, H1-0, H2AX, H2AZ1, H3-3A, H3-3B, H3C1, H3C13, H4C14, H4C4, HADHA, HAGH, HAP1,
HARBI1, HAT1, HAUS5, HAUS8, HCFC1, HCFC1R1, HCFC2, HDAC1, HDAC4, HDDC3, HDLBP, HDX, HEATR5A, HECTD3, HELQ, HEMK2, HERC3, HEXD, HEXIM2, HIC2, HIF1AN, HIGD2B, HIKESHI, HINT1, HINT2,
HINT3, HIPK1, HIPK3, HLCS, HM13, HMBS, HMCES, HMG20B, HMGB3, HMGCL, HMGN4, HMGXB3, HMGXB4, HMOX2, HNRNPA0, HNRNPA1L2, HNRNPA2B1, HNRNPAB, HNRNPC, HNRNPD, HNRNPF, HNRNPH1, HNRNPH3, HNRNPK, HNRNPL,
HNRNPM, HNRNPU, HNRNPUL1, HOOK1, HOOK2, HOXD11, HPS5, HS1BP3, HS3ST3A1, HSD11B1L, HSD17B10, HSD17B4, HSDL2, HSF1, HSF2BP, HSP90AA1, HSPA13, HSPA4L, HSPA5, HSPE1-MOB4, HSPH1, HTATIP2, HTATSF1, HTRA2, HTT,
HUS1, IARS1, IBA57, ICE2, ICMT, ID4, IDE, IDH1, IDH3B, IDH3G, IDI1, IFFO1, IFNAR1, IFRD2, IFT122, IFT25, IFT38, IFT46, IFT52, IFT56, IFT57, IFT70A, IFT70B, IFT74, IGBP1,
IGDCC4, IGSF9, IKZF5, IL17RD, ILF2, ILF3, IMMP1L, IMP4, IMPACT, IMPDH2, ING3, ING4, ING5, INO80, INO80C, INO80D, INO80E, INPP5A, INPP5B, INTS10, INTS12, INTS14, INTS4, INTS5, INTS6L,
INTS8, INTS9, INTU, IP6K1, IPO11, IPO13, IPO5, IPO7, IPO8, IPO9, IPPK, IQCB1, IQCC, IQCH, IQGAP2, IRAK1BP1, IRF1, IRF2BP2, IRF2BPL, IRS2, ISCA2, ISCU, ISG20, ISL1, ISM1,
ISOC1, IST1, ISYNA1, ITCH, ITFG1, ITGAE, ITGAV, ITGB3BP, ITPR1, ITSN2, IWS1, JADE1, JAK1, JARID2, JMJD4, JMJD6, JOSD2, JPT2, JRK, JUNB, JUND, JUP, KANSL2, KANSL3, KARS1,
KAT2A, KAT2B, KAT6A, KAT7, KAT8, KATNAL2, KBTBD3, KBTBD6, KBTBD7, KCNN2, KCNS2, KCTD10, KCTD12, KCTD2, KCTD21, KCTD5, KDM1A, KDM2A, KDM2B, KDM3A, KDM4C, KDM5A, KDM7A, KEAP1, KHDC4,
KHDRBS1, KHDRBS3, KHSRP, KIDINS220, KIF11, KIF14, KIF15, KIF18B, KIF1B, KIF20B, KIF22, KIF23, KIF24, KIF27, KIF3A, KIF5B, KLC1, KLF11, KLF7, KLHDC2, KLHDC4, KLHL11, KLHL12, KLHL18, KLHL20,
KLHL23, KLHL24, KLHL25, KLHL26, KLHL41, KLHL8, KMT2B, KMT5B, KNL1, KNSTRN, KPNA1, KPNA5, KPNA6, KPNB1, KRABD4, KRAS, KRCC1, KRI1, KRR1, KRTCAP2, KTI12, L2HGDH, L3HYPDH, L3MBTL2, LACTB2,
LAMA3, LAMP1, LARP1, LARP1B, LARS2, LATS1, LBHD1, LCA5L, LCLAT1, LCOR, LDAH, LDHA, LDHB, LEFTY1, LEMD2, LEMD3, LENG1, LENG8, LENG9, LEO1, LEPROTL1, LETM1, LETMD1, LGMN, LHFPL5,
LHPP, LIAS, LIG4, LIMK2, LIN52, LIN7B, LINS1, LIPT1, LIPT2, LLPH, LMAN1, LMAN2, LMAN2L, LMF1, LMF2, LMNB2, LMTK2, LOC728743, LOC93622, LONP1, LRBA, LRCH3, LRGUK, LRIF1, LRIG1,
LRIG2, LRP11, LRPAP1, LRRC27, LRRC37A3, LRRC40, LRRC41, LRRC47, LRRC57, LRRC58, LRRC59, LRRC71, LRRC8A, LRRC8B, LRRC8D, LRRFIP2, LRWD1, LSG1, LSM10, LSM14A, LSM5, LSM7, LTV1, LUC7L, LUC7L3,
LYPLA2, LYPLAL1, LYRM1, LZTR1, MACROD2, MACROH2A1, MACROH2A2, MAD2L1BP, MAEA, MAFG, MAGEF1, MAGOHB, MALSU1, MAML1, MAML3, MAN2A1, MAN2C1, MANBAL, MANEAL, MANF, MAP1S, MAP2K2, MAP2K4, MAP2K5, MAP2K7,
MAP3K13, MAP3K20, MAP3K21, MAP3K4, MAP3K7, MAP4, MAP4K5, MAPK10, MAPK15, MAPK6, MAPK8, MAPK8IP3, MAPKAPK5, MAPRE2, MARCHF3, MARCHF6, MARK3, MARVELD1, MAST4, MAT2B, MATR3, MAU2, MAVS, MBD1, MBD2,
MBD3, MBD5, MBD6, MBNL3, MBTPS1, MBTPS2, MCAT, MCCC1, MCEE, MCM10, MCM2, MCM4, MCM5, MCM6, MCMBP, MCOLN1, MCU, MCUB, MDC1, MDH2, MDM2, MDM4, MDP1, ME2, MEAF6,
MECP2, MECR, MED1, MED11, MED12L, MED15, MED16, MED18, MED21, MED23, MED25, MED27, MED28, MED4, MED6, MED9, MEF2A, MEGF8, MEIG1, MESD, MET, METAP1, METAP1D, METAP2, METTL1,
METTL16, METTL22, METTL26, METTL2A, METTL2B, METTL3, METTL5, METTL6, METTL8, METTL9, MFAP3L, MFF, MFN1, MFN2, MFSD8, MGA, MIA3, MICU2, MIEF1, MIER1, MIF, MIGA1, MIIP, MIMS1, MINDY2,
MINDY4, MIOS, MIPEP, MIPOL1, MIS18A, MIS18BP1, MKLN1, MKNK2, MKRN2, MKS1, MLF1, MLLT10, MLLT11, MLLT3, MLST8, MLX, MLXIP, MMAA, MMADHC, MMS19, MNAT1, MND1, MOB3A, MOB4, MOCOS,
MOGS, MOK, MON2, MORC3, MORC4, MORF4L1, MORN3, MORN4, MORN5, MPC2, MPDU1, MPHOSPH6, MPHOSPH9, MPI, MPPED2, MPV17L2, MPZL3, MRFAP1L1, MRM2, MRNIP, MRPL1, MRPL10, MRPL11, MRPL16, MRPL18,
MRPL19, MRPL2, MRPL20, MRPL21, MRPL22, MRPL23, MRPL27, MRPL3, MRPL32, MRPL33, MRPL34, MRPL36, MRPL37, MRPL38, MRPL39, MRPL40, MRPL42, MRPL43, MRPL44, MRPL45, MRPL46, MRPL48, MRPL50, MRPL51, MRPL52,
MRPL54, MRPL55, MRPL58, MRPL9, MRPS10, MRPS14, MRPS15, MRPS17, MRPS18A, MRPS2, MRPS22, MRPS23, MRPS24, MRPS25, MRPS26, MRPS27, MRPS28, MRPS30, MRPS31, MRPS35, MRPS9, MRTFA, MSANTD2, MSL3, MSTO1,
MTA2, MTAP, MTDH, MTERF3, MTERF4, MTF1, MTF2, MTFR1L, MTG1, MTHFD1L, MTHFD2, MTHFD2L, MTHFS, MTIF2, MTIF3, MTMR1, MTMR2, MTMR3, MTMR6, MTMR8, MTO1, MTRES1, MTRR, MTX3, MVB12A,
MXI1, MXRA7, MYBL1, MYCBP2, MYDGF, MYL6, MYL6B, MYO1E, MZF1, MZT2A, N4BP1, N4BP2, N4BP2L2, NAA15, NAA16, NAA20, NAA25, NAA35, NAA50, NAA60, NAALAD2, NABP1, NABP2, NACA, NACC1,
NADK, NADK2, NAE1, NAF1, NAGK, NAPB, NAPEPLD, NARF, NARS1, NASP, NAT10, NAT9, NAXD, NBAS, NBDY, NBEA, NBEAL2, NBN, NBPF1, NBPF12, NBR1, NCAPD3, NCAPH2, NCBP2AS2, NCBP3,
NCDN, NCK1, NCLN, NCOA3, NCOA5, NCOA6, NCOR1, NDC1, NDC80, NDFIP1, NDNF, NDOR1, NDRG3, NDUFA10, NDUFA12, NDUFA5, NDUFA7, NDUFAB1, NDUFAF6, NDUFB10, NDUFB11, NDUFB5, NDUFB9, NDUFS2, NDUFS3

Gene list: YY1 33199912 ChIP-Seq 293T Human KidneyEmbryo
Study: PMID:33199912
